# KMT2E

Organism: Homo sapiens
Source: miEAA, NPInter mature

microRNAs (31):
- hsa-miR-130a-3p
- hsa-miR-130b-3p
- hsa-miR-138-2-3p
- hsa-miR-144-3p
- hsa-miR-22-3p
- hsa-miR-29a-5p
- hsa-miR-29b-2-5p
- hsa-miR-301a-3p
- hsa-miR-301b-3p
- hsa-miR-302a-3p
- hsa-miR-302b-3p
- hsa-miR-302d-3p
- hsa-miR-302e
- hsa-miR-365a-3p
- hsa-miR-365b-3p
- hsa-miR-3666
- hsa-miR-370-3p
- hsa-miR-372-3p
- hsa-miR-373-3p
- hsa-miR-379-3p
- hsa-miR-410-3p
- hsa-miR-4295
- hsa-miR-454-3p
- hsa-miR-520a-5p
- hsa-miR-520b-3p
- hsa-miR-520c-3p
- hsa-miR-520d-5p
- hsa-miR-520e-3p
- hsa-miR-520f-3p
- hsa-miR-542-3p
- hsa-miR-582-3p
